GO term: phosphatidylinositol-3-phosphate biosynthetic process
Species: Macaca mulatta
Database: Gene Ontology annotations
Description: The chemical reactions and pathways resulting in the formation of phosphatidylinositol-3-phosphate, a phosphatidylinositol monophosphate carrying the phosphate group at the 3-position.
Identifier: GO:0036092
Synonyms: phosphatidylinositol-3-phosphate anabolism; phosphatidylinositol-3-phosphate biosynthesis; phosphatidylinositol-3-phosphate formation; phosphatidylinositol-3-phosphate synthesis; PI(3)P biosynthesis; PtdIns3P biosynthesis
Parent terms: is a phosphatidylinositol phosphate biosynthetic process
Aspect: biological process
Evidence codes: IBA biological aspect of ancestor; IEA electronic annotation

Genes annotated directly (2):
- PIK3CG (phosphatidylinositol-4,5-bisphosphate 3-kinase catalytic subunit gamma): involved in, IBA; IEA
- UVRAG (UV radiation resistance associated): involved in, IBA; IEA

Genes annotated directly: involved in, IEA; IBA (7):
- PIK3CB (phosphatidylinositol-4,5-bisphosphate 3-kinase catalytic subunit beta)
- PIK3CA (phosphatidylinositol-4,5-bisphosphate 3-kinase catalytic subunit alpha)
- PIK3C3 (phosphatidylinositol 3-kinase catalytic subunit type 3)
- PIK3C2A (phosphatidylinositol-4-phosphate 3-kinase catalytic subunit type 2 alpha)
- PIK3C2B (phosphatidylinositol-4-phosphate 3-kinase catalytic subunit type 2 beta)
- PIK3CD (phosphatidylinositol-4,5-bisphosphate 3-kinase catalytic subunit delta)
- PIK3C2G (phosphatidylinositol-4-phosphate 3-kinase catalytic subunit type 2 gamma)

Genes annotated directly: involved in, IEA (6):
- ATG14 (autophagy related 14)
- BECN1 (beclin 1)
- FIG4 (FIG4 phosphoinositide 5-phosphatase)
- INPP4A (inositol polyphosphate-4-phosphatase type I A)
- INPP4B (inositol polyphosphate-4-phosphatase type II B)
- PIK3R4 (phosphoinositide-3-kinase regulatory subunit 4)
